HP_ABNORMAL_PAROTID_GLAND_MORPHOLOGY
Homo sapiens, MSigDB 2026.2.Hs, Human Phenotype Ontology

Abnormal parotid gland morphology. Any abnormality of the parotid glands, which are the salivary glands that are located in the subcutaneous tissues of the face overlying the mandibular ramus and anterior and inferior to the external ear. [https://orcid.org/0000-0002-0736-9199]

Exact source: HP:0000197

Members (12):
- TP63 (tumor protein p63)
- FGFR2 (fibroblast growth factor receptor 2)
- ATP2A2 (ATPase sarcoplasmic/endoplasmic reticulum Ca2+ transporting 2)
- LYN (LYN proto-oncogene, Src family tyrosine kinase)
- PIK3CA (phosphatidylinositol-4,5-bisphosphate 3-kinase catalytic subunit alpha)
- CXCR4 (C-X-C motif chemokine receptor 4)
- SHARPIN (SHANK associated RH domain interactor)
- TCOF1 (treacle ribosome biogenesis factor 1)
- PSMB8 (proteasome 20S subunit beta 8)
- GUK1 (guanylate kinase 1)
- BTNL2 (butyrophilin like 2)
- HLA-DRB1 (major histocompatibility complex, class II, DR beta 1)
